Juvenile cataract
Homo sapiens, DisGeNET, all sources

UMLS: C0302254
Class: Anatomical Abnormality

Score 0.1 to 0.3 (3):
- TGM3 (transglutaminase 3)
- ADNP (activity dependent neuroprotector homeobox)
- LEMD2 (LEM domain nuclear envelope protein 2)

Score below 0.1, mostly text-mined (13):
CRYAB CRYGD SLC16A12 CRYGA CRYGB EPHA2 KCNJ13 PAX6 RECQL4 SIPA1L3 ABHD12 TRNT1 UNC45B
